Ku70:Ku80 complex
Xenopus laevis, Gene Ontology annotations

Heterodimeric protein complex composed of a 70 kDa and a 80 kDa subunit, binds DNA through a channel formed by the heterodimer. Functions in DNA double stranded break repair, chromosome maintenance, transcription regulation, V(D)J recombination, and activation of DNA-PK.

Identifier: GO:0043564
Synonyms: Ku70:Ku80 heterodimer
Parent terms: is a nuclear protein-containing complex
Aspect: cellular component
Evidence codes: IEA electronic annotation

Genes annotated directly (2):
- xrcc6.L (X-ray repair complementing defective repair in Chinese hamster cells 6 L homeolog): part of, IEA
- xrcc5.L (X-ray repair complementing defective repair in Chinese hamster cells 5 L homeolog): part of, IEA
